Organism: Schizosaccharomyces pombe
Source: PomBase single-locus phenotype annotations

Genes whose perturbation gives this phenotype (72):
- ado1 (adenosine kinase): ado1delta (deletion, cell growth assay) PMID:18665268
- anc1 (ATP:ADP antiporter Anc1): anc1delta (deletion, cell growth assay) PMID:10082789
- arb2 (argonaute binding protein 2): arb2delta (deletion, cell growth assay) PMID:18665268
- arg11 (N-acetyl-gamma-glutamyl-phosphate reductase/acetylglutamate kinase): arg11delta (deletion, cell growth assay) PMID:18665268
- arg41 (argininosuccinate lyase): arg41delta (deletion, cell growth assay) PMID:18665268
- asp1 (inositol hexakisphosphate kinase/inositol pyrophosphate synthase): asp1delta (deletion, cell growth assay) PMID:18665268
- atp1 (F1F0 ATP synthase subunit alpha): atp1-A2313 (partial_amino_acid_deletion, Not assayed or wild type, cell growth assay) PMID:6214396
- atp2 (F1F0 ATP synthase subunit beta): atp2-B591 (partial_amino_acid_deletion, Knockdown, cell growth assay) PMID:6214396
- coq10 (ubiquinone-binding protein Coq10): coq10delta (deletion, cell growth assay) PMID:18665268
- coq12 (NADH-dependent flavin oxidoreductase): coq12delta (deletion, cell growth assay) PMID:18665268
- coq3 (hexaprenyldihydroxybenzoate methyltransferase Coq3): coq3delta (deletion, cell growth assay) PMID:18665268
- coq4 (ubiquinone biosynthesis protein Coq4): coq4delta (deletion, cell growth assay) PMID:18665268
- coq5 (C-methytransferase): coq5delta (deletion, cell growth assay) PMID:18665268
- coq7 (ubiquinone biosynthesis protein Coq7): coq7delta (deletion, cell growth assay) PMID:23832353
- cox19 (Cu chaperone): cox19delta (deletion, cell growth assay) PMID:18665268
- cox6 (cytochrome c oxidase subunit VI): cox6delta (deletion, cell growth assay) PMID:18665268; cox6delta (deletion, cell growth assay) PMID:37164017
- ctr4 (Cu(2+) transporter complex subunit Ctr4): ctr4delta (deletion, cell growth assay) PMID:10593913
- cuf1 (Cu-sensing transcription factor Cuf1): cuf1delta (deletion, cell growth assay) PMID:18665268; cuf1delta (deletion, cell growth assay) PMID:10593913
- cyc1 (cytochrome c): cyc1delta (deletion, cell growth assay) PMID:23832353
- cyc3 (cytochrome c heme lyase): cyc3delta (deletion, cell growth assay) PMID:18665268
- cys11 (cysteine synthase): cys11delta (deletion, cell growth assay) PMID:18665268
- dcr1 (dicer): dcr1delta (deletion, cell growth assay) PMID:18665268
- dps1 (decaprenyl diphosphate synthase subunit Dps1): dps1delta (deletion, cell growth assay) PMID:18665268
- elp1 (elongator subunit Iki3): elp1delta (deletion, cell growth assay) PMID:18665268
- elp6 (elongator complex subunit Elp6): elp6delta (deletion, cell growth assay) PMID:18665268
- fbp1 (fructose-1,6-bisphosphatase Fbp1): fbp1-16 (unknown, Not assayed or wild type, cell growth assay) PMID:2987220
- fep1 (Fe-sensing transcription factor Fep1): fep1delta (deletion, cell growth assay) PMID:18665268
- gcs1 (glutamate-cysteine ligase Gcs1): gcs1delta (deletion, cell growth assay) PMID:18665268
- gpa2 (heterotrimeric G protein alpha-2 subunit Gpa2): gpa2-R176H (amino_acid_mutation, Not assayed or wild type, cell growth assay) PMID:20536828; gpa2-R176H (amino_acid_mutation, Not assayed or wild type, cell growth assay) PMID:19266076
- grx5 (monothiol glutaredoxin Grx5): grx5delta (deletion, cell growth assay) PMID:20085751
- hem13 (coproporphyrinogen III oxidase): hem13-1 (amino_acid_mutation, Overexpression, cell growth assay) PMID:28377506
- kin1 (MARK/PAR-1 kinase Kin1): kin1delta (deletion, cell growth assay) PMID:18665268
- mef2 (mitochondrial translation elongation factor G): gfm2delta (deletion, cell growth assay) PMID:18665268
- mek1 (meiosis-specific serine/threonine protein kinase): mek1delta (deletion, cell growth assay) PMID:18665268
- met11 (methylenetetrahydrofolate reductase Met11): met11delta (deletion, cell growth assay) PMID:18665268
- met14 (adenylyl-sulfate kinase): met14delta (deletion, cell growth assay) PMID:18665268
- met16 (phosphoadenylyl-sulfate reductase (thioredoxin)): met16delta (deletion, cell growth assay) PMID:18665268
- met8 (siroheme synthase): met8delta (deletion, cell growth assay) PMID:18665268
- mmp2 (endopeptidase catalytic subunit): mmp2delta (deletion, cell growth assay) PMID:18665268
- mms19 (TFIIH regulator Mms19): mms19delta (deletion, cell growth assay) PMID:18665268
- mrh5 (RNA helicase): mrh5delta (deletion, cell growth assay) PMID:18665268
- mrpl1 (mitochondrial 54S ribosomal protein uL1m): mrpl1delta (deletion, cell growth assay) PMID:18665268
- mrs2 (magnesium ion transporter Mrs2): mrs2delta (deletion, cell growth assay) PMID:18665268
- mss1 (GTPase mss1): mss1delta (deletion, cell growth assay) PMID:18665268
- mtg1 (GTPase Mtg1): mtg1delta (deletion, cell growth assay) PMID:18665268
- mti2 (translation initiation factor IF-2Mt): mti2delta (deletion, cell growth assay) PMID:31350787
- mug178 (mitochondrial 37S ribosomal protein bS1m): mug178delta (deletion, cell growth assay) PMID:18665268
- nab3 (poly(A)-binding protein Nab3): nab3delta (deletion, cell growth assay) PMID:18665268
- ngg1 (SAGA complex subunit Ngg1/Ada3): ngg1delta (deletion, cell growth assay) PMID:18665268
- nht1 (Ino80 complex HMG box subunit Nht1): nht1delta (deletion, cell growth assay) PMID:18665268
- php2 (CCAAT-binding factor complex subunit Php2): php2delta (deletion, cell growth assay) PMID:9372932
- php5 (CCAAT-binding factor complex histone fold subunit Php5): php5delta (deletion, cell growth assay) PMID:9372932
- pog1 (DNA polymerase): pog1delta (deletion, cell growth assay) PMID:17868468
- por1 (voltage-dependent anion channel protein): por1delta (deletion, cell growth assay) PMID:18665268
- ppr10 (protein Ppr10): ppr10delta (deletion, cell growth assay) PMID:33049028
- ppr2 (PPR repeat-containing protein Ppr2): ppr2delta (deletion, cell growth assay) PMID:18665268; ppr2delta (deletion, cell growth assay) PMID:35657410
- ppr4 (translation regulator Ppr4): ppr4delta (deletion, cell growth assay) PMID:18665268
- ppt1 (para-hydroxybenzoate--polyprenyltransferase Ppt1): ppt1delta (deletion, cell growth assay) PMID:18665268
- ptc4 (mitochondrial serine/threonine protein phosphatase PP2C catalytic subunit Ptc4): ptc4delta (deletion, cell growth assay) PMID:28377506; ptc4delta (deletion, cell growth assay) PMID:22139357; ptc4-deltaN1-28 (partial_amino_acid_deletion, Not assayed or wild type, cell growth assay) PMID:22139357
- rip1 (ubiquinol--cytochrome-c reductase catalytic subunit Rip1): rip1delta (deletion, cell growth assay) PMID:18665268
- rpm1 (3' ssRNA-specific 3'-to-5' exonuclease): rpm1delta (deletion, cell growth assay) PMID:18665268
- rpm2 (ATP-dependent RNA helicase Rpm2): rpm2delta (deletion, cell growth assay) PMID:18304578
- sco1 (copper chaperone Sco1): sco1delta (deletion, cell growth assay) PMID:18665268
- sir1 (sulfite reductase beta subunit Sir1): sir1delta (deletion, cell growth assay) PMID:18665268
- sod2 (manganese superoxide dismutase): sod2delta (deletion, cell growth assay) PMID:21295010; sod2deltaMTS (partial_amino_acid_deletion, Not assayed or wild type, cell growth assay) PMID:21295010
- srx1 (sulfiredoxin): srx1delta (deletion, cell growth assay) PMID:18665268
- sty1 (mitogen-activated protein kinase Sty1): sty1delta (deletion, cell growth assay) PMID:18665268; sty1-1 (unknown, Not assayed or wild type, cell growth assay) PMID:8832415
- sua1 (sulfate adenylyltransferase): sua1delta (deletion, cell growth assay) PMID:18665268
- tom70 (TOM complex subunit Tom70): tom70delta (deletion, cell growth assay) PMID:18665268
- trm61 (tRNA (m1A) methyltransferase complex catalytic subunit Trm61): trm61delta (deletion, cell growth assay) PMID:18665268
- trx2 (thioredoxin Trx2): trx2delta (deletion, cell growth assay) PMID:18849471
- wis1 (mitogen-activated protein kinase kinase Wis1): wis1delta (deletion, cell growth assay) PMID:8832415

Phenotype: abolished cell population growth on glycerol carbon source
A vegetative cell population growth phenotype in which a cell population does not grow in a medium containing glycerol as the carbon source.
Identifier: FYPO:0001934
Synonyms: abolished vegetative cell population growth on glycerol carbon source; cell population growth on glycerol carbon source abolished
Parent terms: is a decreased cell population growth on glycerol carbon source; is a abolished vegetative cell population growth
